GO term: hydroxymethylpyrimidine kinase activity
Species: Escherichia coli K-12
Database: Gene Ontology annotations
Description: Catalysis of the reaction: 4-amino-5-hydroxymethyl-2-methylpyrimidine + ATP = 4-amino-2-methyl-5-phosphomethylpyrimidine + ADP + 2 H+.
Identifier: GO:0008902
Parent terms: is a kinase activity; is a phosphotransferase activity, alcohol group as acceptor
Aspect: molecular function
Evidence codes: IBA biological aspect of ancestor; IDA direct assay; IEA electronic annotation

Genes annotated directly (2):
- pdxK (pyridoxine/pyridoxal/pyridoxamine kinase): enables, IDA PMID:2540841; IBA
- thiD (bifunctional hydroxymethylpyrimidine kinase/phosphomethylpyrimidine kinase): enables, IDA PMID:10075431; IEA; IBA
